mitochondrial DNA catabolic process
Homo sapiens, Gene Ontology annotations

The chemical reactions and pathways resulting in the breakdown of mitochondrial DNA.

Identifier: GO:0032043
Synonyms: mitochondrial DNA breakdown; mitochondrial DNA catabolism; mitochondrial DNA degradation; mtDNA breakdown; mtDNA catabolic process; mtDNA catabolism
Parent terms: is a DNA catabolic process; is a mitochondrial DNA metabolic process
Aspect: biological process
Evidence codes: IMP mutant phenotype

Genes annotated directly (1):
- ENDOG (endonuclease G): involved in, IMP PMID:29719607
